Ancylobacter novellus DSM 506: curated Gene Ontology annotations
Source: UniProt-GOA
Evidence codes: EXP inferred from experiment; IDA direct assay; IPI physical interaction

L-proline catabolic process (biological process, GO:0006562)
- Snov_0156 (Cis-3-hydroxy-L-proline dehydratase): involved in, IDA PMID:25608448

sulfur oxidation (biological process, GO:0019417)
- soxA (L-cysteine S-thiosulfotransferase subunit SoxA): involved in, IDA PMID:21592966; involved in, IDA PMID:18552405; involved in, IDA PMID:15848194

trans-4-hydroxy-L-proline catabolic process (biological process, GO:0019470)
- Snov_0154 (Delta(1)-pyrroline-2-carboxylate reductase): involved in, IDA PMID:25608448

4-hydroxyproline epimerase activity (molecular function, GO:0047580)
- Snov_0157 (4-hydroxyproline 2-epimerase): enables, EXP PMID:25608448

copper ion binding (molecular function, GO:0005507)
- soxA: enables, IDA PMID:18552405

electron transfer activity (molecular function, GO:0009055)
- soxA: enables, IDA PMID:14645228; enables, IDA PMID:21592966; enables, IDA PMID:18552405

heme binding (molecular function, GO:0020037)
- soxA: enables, IDA PMID:14645228; enables, IDA PMID:21592966; enables, IDA PMID:15848194

hydro-lyase activity (molecular function, GO:0016836)
- Snov_0156: enables, IDA PMID:25608448

iron ion binding (molecular function, GO:0005506)
- soxA: enables, IDA PMID:14645228

oxidoreductase activity (molecular function, GO:0016491)
- soxA: enables, IDA PMID:14645228; enables, IDA PMID:18552405

oxidoreductase activity, acting on a sulfur group of donors, cytochrome as acceptor (molecular function, GO:0016669)
- soxA: enables, IDA PMID:21592966; enables, IDA PMID:18552405; enables, IDA PMID:15848194

protein binding (molecular function, GO:0005515)
- soxA: enables, IPI with UniProtKB:D6ZZE3 PMID:21592966
- Snov_1979 (Cytochrome c domain-containing protein): enables, IPI with UniProtKB:D7A6E5 PMID:21592966; enables, IPI with UniProtKB:D7A6E5 PMID:18552405; enables, IPI with UniProtKB:D7A6E5 PMID:15848194

protein heterodimerization activity (molecular function, GO:0046982)
- soxA: enables, IPI with UniProtKB:D6ZZE3 PMID:18552405; enables, IPI with UniProtKB:D6ZZE3 PMID:21592966; enables, IPI with UniProtKB:D6ZZE3 PMID:15848194

pyrroline-2-carboxylate reductase activity (molecular function, GO:0050241)
- Snov_0154: enables, IDA PMID:25608448

sulfurtransferase activity (molecular function, GO:0016783)
- soxA: enables, IDA PMID:21592966; enables, IDA PMID:15848194

thiosulfate-cyanide sulfurtransferase activity (molecular function, GO:0004792)
- soxA: enables, IDA PMID:21592966; enables, IDA PMID:15848194

trans-L-3-hydroxyproline dehydratase activity (molecular function, GO:0050346)
- Snov_0155 (Trans-3-hydroxy-L-proline dehydratase): enables, EXP PMID:25608448

periplasmic space (cellular component, GO:0042597)
- soxA: located in, IDA PMID:18552405; located in, IDA PMID:15848194

plasma membrane (cellular component, GO:0005886)
- yddG (Aromatic amino acid exporter YddG): located in, EXP PMID:27281193
